RCC1 (Homo sapiens): relations recorded in curated interaction databases

RCC1 interacts with ACE2 (BioGRID) [PMID 36057605]; ACIN1 (BioGRID) [PMID 22939629]; ACTB (IntAct/BioGRID) [PMID 21900206]; AGR2 (BioGRID) [PMID 30575818]; AIMP2 (BioGRID) [PMID 35546148]; AP1S1 (BioGRID) [PMID 35831314]; APLP1 (IntAct/BioGRID) [PMID 21900206]; ATG16L1 (BioGRID) [PMID 30196744]; B2M (BioGRID) [PMID 33961781]; BAG6 (BioGRID) [PMID 21900206]; BAP1 (BioGRID) [PMID 35446349]; BCAR3 (IntAct) [PMID 17353931]; BIRC3 (BioGRID) [PMID 30948266]; BRD2 (BioGRID) [PMID 30554943]; BRD3 (BioGRID) [PMID 30554943]; BRD4 (BioGRID) [PMID 30554943, 31239290, 32416067, 35987950]; CBX1 (HPRD) [PMID 17158748]; CBX5 (HPRD) [PMID 17158748]; CCDC93 (BioGRID) [PMID 35271311]; CCNF (BioGRID) [PMID 36114006]; CCT7 (IntAct/BioGRID) [PMID 21900206]; CD274 (BioGRID) [PMID 32941674]; CDK1 (HPRD) [PMID 15014043]; CDK2AP2 (IntAct/BioGRID) [PMID 21900206]; CFTR (IntAct) [PMID 36012204].
RCC1 interacts with CHGB (IntAct/BioGRID) [PMID 21900206]; CHKA (HPRD) [PMID 12062430]; CIT (BioGRID) [PMID 31586073]; CRELD2 (IntAct) [PMID 21900206]; CSAD (IntAct/BioGRID) [PMID 21900206]; CSNK1A1 (IntAct/BioGRID/HPRD) [PMID 12062430]; CSNK2A1 (BioGRID) [PMID 35271311]; CTBP1 (BioGRID) [PMID 36688959]; CUL3 (BioGRID) [PMID 35563538]; CUL7 (BioGRID) [PMID 24711643]; DDAH2 (IntAct/BioGRID) [PMID 21900206]; DDX21 (HPRD) [PMID 17158748]; DEK (HPRD) [PMID 17158748]; DIS3 (BioGRID) [PMID 26344197]; DLGAP5 (IntAct/BioGRID) [PMID 28514442, 33961781]; DNAJB2 (BioGRID) [PMID 33957083]; DNAJC21 (BioGRID) [PMID 35271311]; DNM1L (IntAct/BioGRID) [PMID 29128334]; DPYSL2 (BioGRID) [PMID 35831314]; DYNC1I1 (IntAct/BioGRID) [PMID 21900206]; ENO1 (BioGRID) [PMID 22658674]; EP300 (BioGRID) [PMID 30110629, 33742100]; ERCC6 (BioGRID) [PMID 31722399]; ESR2 (BioGRID) [PMID 29509190]; EZH2 (BioGRID) [PMID 27634302].
RCC1 interacts with FAF1 (IntAct/BioGRID) [PMID 21900206]; FANCD2 (BioGRID) [PMID 31180492]; FBXO7 (BioGRID) [PMID 27503909]; FGFR2 (IntAct/BioGRID) [PMID 35384245]; FLAD1 (IntAct/BioGRID) [PMID 21900206]; FN1 (IntAct/BioGRID) [PMID 19738201]; FOXA1 (IntAct/BioGRID) [PMID 25609649, 27926873]; FOXB1 (IntAct/BioGRID) [PMID 25609649]; FOXE1 (IntAct/BioGRID) [PMID 25609649]; FOXH1 (IntAct/BioGRID) [PMID 25609649]; FOXI2 (IntAct/BioGRID) [PMID 25609649]; FOXP1 (IntAct/BioGRID) [PMID 25609649]; FOXQ1 (IntAct/BioGRID) [PMID 25609649]; G3BP1 (BioGRID) [PMID 26777405]; GLYR1 (BioGRID) [PMID 26344197]; GNB2 (IntAct/BioGRID) [PMID 21900206]; GSK3A (BioGRID) [PMID 36736316]; GSK3B (BioGRID) [PMID 36736316]; H1-1 (HPRD) [PMID 17158748]; H1-2 (HPRD) [PMID 17158748]; H2AC18 (HPRD) [PMID 11375490]; H2AC19 (HPRD) [PMID 11375490]; H2AC20 (BioGRID) [PMID 20347844]; H2AC4 (IntAct/BioGRID) [PMID 27248496, 30021884]; H2AC8 (IntAct/BioGRID) [PMID 27248496, 30021884].
RCC1 interacts with H2AX (BioGRID/HPRD) [PMID 17158748, 28242625]; H2BC10 (HPRD) [PMID 17158748]; H2BC21 (BioGRID/HPRD) [PMID 11375490, 20347844, 35271311]; H2BC4 (HPRD) [PMID 17158748]; H2BC6 (HPRD) [PMID 17158748]; H2BC7 (HPRD) [PMID 17158748]; H2BC8 (HPRD) [PMID 17158748]; H3-3A (HPRD) [PMID 17158748]; H3-3B (HPRD) [PMID 17158748]; H3C1 (BioGRID) [PMID 20347844]; H3C10 (BioGRID) [PMID 20347844]; H3C11 (BioGRID) [PMID 20347844]; H3C12 (BioGRID) [PMID 20347844]; H3C2 (BioGRID) [PMID 20347844]; H3C3 (BioGRID) [PMID 20347844]; H3C4 (BioGRID) [PMID 20347844]; H3C6 (BioGRID) [PMID 20347844]; H3C7 (BioGRID) [PMID 20347844]; H3C8 (BioGRID) [PMID 20347844]; H4C1 (IntAct/BioGRID) [PMID 20347844, 30021884, 30804502]; H4C11 (IntAct/BioGRID) [PMID 20347844, 30021884, 30804502]; H4C12 (IntAct/BioGRID) [PMID 20347844, 30021884, 30804502]; H4C13 (IntAct/BioGRID) [PMID 20347844, 30021884, 30804502]; H4C14 (IntAct/BioGRID) [PMID 20347844, 30021884, 30804502]; H4C15 (IntAct/BioGRID) [PMID 20347844, 30021884, 30804502].
RCC1 interacts with H4C16 (IntAct/BioGRID) [PMID 20347844, 30021884, 30804502]; H4C2 (IntAct/BioGRID) [PMID 20347844, 30021884, 30804502]; H4C3 (IntAct/BioGRID) [PMID 20347844, 30021884, 30804502]; H4C4 (IntAct/BioGRID) [PMID 20347844, 30021884, 30804502]; H4C5 (IntAct/BioGRID) [PMID 20347844, 30021884, 30804502]; H4C6 (IntAct/BioGRID) [PMID 20347844, 30021884, 30804502]; H4C8 (IntAct/BioGRID) [PMID 20347844, 30021884, 30804502]; H4C9 (IntAct/BioGRID) [PMID 20347844, 30021884, 30804502]; HADHB (IntAct/BioGRID) [PMID 21900206]; HDAC1 (HPRD) [PMID 17158748]; HDAC9 (IntAct/BioGRID) [PMID 23752268]; HDGF (BioGRID) [PMID 21907836]; HDLBP (BioGRID) [PMID 36244648]; HLA-B (IntAct) [PMID 17353931]; HMGA1 (IntAct/BioGRID) [PMID 18850631]; HMGN5 (BioGRID) [PMID 35271311]; HNRNPH1 (BioGRID) [PMID 26760575]; HNRNPK (BioGRID) [PMID 22939629]; HNRNPM (BioGRID) [PMID 22939629]; HOXD8 (IntAct/BioGRID) [PMID 21900206]; HSPA6 (HPRD) [PMID 17158748]; IAH1 (BioGRID) [PMID 35831314]; IFITM3 (IntAct/BioGRID) [PMID 30833792]; ITGA4 (BioGRID) [PMID 22623428]; JUN (IntAct) [PMID 25609649].
RCC1 interacts with KDM4C (IntAct/BioGRID) [PMID 24981860]; KIF14 (BioGRID) [PMID 31586073]; KMT2B (IntAct/BioGRID) [PMID 21900206]; KPNA3 (IntAct/BioGRID/HPRD) [PMID 10744690, 26186194, 28514442, 33961781]; KPNA4 (IntAct/BioGRID) [PMID 17855385, 26186194, 28514442, 33961781, 35271311]; KPNB1 (IntAct/BioGRID) [PMID 17855385, 26496610, 28514442, 33961781, 35271311]; LGALS9 (BioGRID) [PMID 31995728]; LILRA3 (HPRD) [PMID 17158748]; LMNB1 (BioGRID) [PMID 35271311]; LRIF1 (IntAct/BioGRID) [PMID 21900206]; LRRK2 (IntAct) [PMID 31046837]; LUC7L3 (BioGRID) [PMID 22939629]; MACROH2A1 (BioGRID/HPRD) [PMID 17158748]; MAPRE1 (BioGRID) [PMID 35271311]; MBD5 (BioGRID) [PMID 36180891]; MBD6 (BioGRID) [PMID 36180891]; MOV10 (BioGRID) [PMID 22658674]; MTDH (BioGRID) [PMID 22199357]; MTPN (BioGRID) [PMID 35831314]; MYC (BioGRID) [PMID 29467282, 36424410]; MYLK2 (IntAct/BioGRID) [PMID 31980649]; NAV1 (IntAct/BioGRID) [PMID 26186194, 28514442, 33961781]; NCSTN (BioGRID) [PMID 22939629]; NEMP1 (BioGRID) [PMID 33961781]; NGFR (IntAct/BioGRID) [PMID 21900206].
RCC1 interacts with NKX2-1 (BioGRID) [PMID 28192407]; NT5DC3 (BioGRID) [PMID 35831314]; NTMT1 (IntAct/DIP/BioGRID) [PMID 20668449]; NUDT21 (IntAct/BioGRID) [PMID 21900206]; NUMA1 (BioGRID) [PMID 35271311]; NUP107 (IntAct/BioGRID) [PMID 26496610]; NUP153 (IntAct/BioGRID) [PMID 26496610]; NUP98 (HPRD) [PMID 10875935]; NUPR1 (BioGRID) [PMID 32780723]; NUSAP1 (IntAct/BioGRID) [PMID 26186194, 28514442, 33961781]; NUTF2 (BioGRID) [PMID 35271311]; NXF1 (BioGRID) [PMID 22658674]; OBSL1 (BioGRID) [PMID 24711643]; OGT (BioGRID) [PMID 32994395]; OTUB1 (IntAct/BioGRID) [PMID 26752685]; PARP1 (HPRD) [PMID 17158748]; PAX5 (BioGRID) [PMID 25609649]; PDHB (IntAct/BioGRID) [PMID 21900206]; PHF14 (HPRD) [PMID 17158748]; PKM (IntAct/BioGRID) [PMID 21900206]; PLEKHA4 (BioGRID) [PMID 31091453]; PPM1G (IntAct/BioGRID) [PMID 27880917]; PRKAB1 (IntAct) [PMID 17353931]; PRKN (BioGRID) [PMID 35256949]; PRMT5 (HPRD) [PMID 17158748].
RCC1 interacts with PTMA (BioGRID/HPRD) [PMID 11310559]; RAB4A (BioGRID) [PMID 37232246]; RAF1 (BioGRID) [PMID 36244648]; RAN (BIND/IntAct/BioGRID/HPRD) [PMID 1961752, 7882974, 7891706, 7988569, 10369786, 10811801 and 14 more]; RANBP1 (IntAct/BioGRID/HPRD) [PMID 7616957, 22939629, 26186194, 28514442, 33961781, 35271311]; RANBP2 (IntAct/BioGRID) [PMID 26186194, 28514442, 33961781]; RANBP3 (IntAct/BioGRID/HPRD) [PMID 9637251, 11932251, 26344197]; RANGAP1 (IntAct/BioGRID) [PMID 26186194, 28514442, 33961781]; RBM14 (BioGRID) [PMID 22939629]; RBM39 (BioGRID) [PMID 28302793]; RBPJ (IntAct/BioGRID) [PMID 25609649]; RCC2 (BioGRID) [PMID 24981860]; RECQL4 (BioGRID) [PMID 29229926]; RGPD1 (BioGRID) [PMID 33961781]; RGPD2 (BioGRID) [PMID 33961781]; RGPD3 (IntAct/BioGRID) [PMID 26186194, 28514442, 33961781]; RGPD5 (IntAct/BioGRID) [PMID 26186194, 28514442, 33961781]; RGPD6 (IntAct/BioGRID) [PMID 26186194, 28514442, 33961781]; RGPD8 (IntAct/BioGRID) [PMID 26186194, 28514442, 33961781]; RIPK4 (IntAct/BioGRID) [PMID 26972000]; RNF2 (BioGRID) [PMID 24457600]; RPA1 (IntAct/BioGRID) [PMID 21900206]; SDF4 (IntAct/BioGRID) [PMID 21900206]; SEC63 (BioGRID) [PMID 33957083]; SERBP1 (BioGRID) [PMID 35831314].
RCC1 interacts with SF3B6 (BioGRID) [PMID 22939629]; SHMT2 (BioGRID) [PMID 22658674]; SLC25A28 (IntAct/BioGRID) [PMID 30833792]; SPRED1 (IntAct/BioGRID) [PMID 21900206]; SUMO1 (BioGRID) [PMID 33961781]; SUMO2 (BioGRID) [PMID 32786267]; SUZ12 (BioGRID) [PMID 24457600]; TAL1 (BioGRID) [PMID 16407974]; TEAD2 (BioGRID) [PMID 25609649]; TLE1 (IntAct/BioGRID) [PMID 21900206]; TNIK (IntAct) [PMID 17353931]; TNIP2 (BioGRID) [PMID 27609421]; TOP1 (HPRD) [PMID 17158748]; TOP3B (IntAct/BioGRID) [PMID 24981860]; TP53 (IntAct/BioGRID) [PMID 21900206]; TRAF6 (IntAct) [PMID 17353931]; TRIM25 (BioGRID) [PMID 29117863]; TRIM28 (BioGRID) [PMID 29955894]; TRIM67 (BioGRID) [PMID 36215168]; TRMT2A (IntAct/BioGRID) [PMID 21900206]; TUBB3 (IntAct/BioGRID) [PMID 21900206]; U2AF1 (BioGRID) [PMID 22939629]; UBC (BioGRID) [PMID 27182664]; UBE2I (IntAct/BioGRID) [PMID 26496610, 28514442, 33961781]; UNC119 (IntAct/BioGRID) [PMID 21900206].
RCC1 interacts with USP4 (IntAct/BioGRID) [PMID 21900206]; VCAM1 (IntAct/BioGRID) [PMID 19738201, 22623428]; VRK1 (IntAct) [PMID 18617507]; WDR5 (BioGRID) [PMID 33022573]; WDR77 (HPRD) [PMID 17158748]; WIZ (IntAct/BioGRID) [PMID 21900206]; XPO1 (IntAct/BioGRID/HPRD) [PMID 11932251, 26344197, 35271311]; XRCC5 (HPRD) [PMID 17158748]; XRCC6 (HPRD) [PMID 17158748]; ZDHHC5 (IntAct) [PMID 31402609]; ZNF135 (IntAct/BioGRID) [PMID 21900206]; ZRANB1 (BioGRID) [PMID 35944360].